Organism: Gallus gallus
Source: Gene Ontology annotations
Aspect: molecular function
Evidence codes: IBA biological aspect of ancestor; IEA electronic annotation; ISS sequence or structural similarity

Genes annotated directly (2):
- RHOT1 (ras homolog family member T1): enables, IEA; IBA; ISS
- ARF6 (ADP ribosylation factor 6): enables, IEA; ISS; IBA

Genes annotated directly: enables, IEA (197):
A0A3Q2U7S4, A0A8V0X650, A0A8V0XVD9, A0A8V0XVE2, A0A8V0YDX6, A0A8V0YM68, A0A8V0Z084, A0A8V0ZRK3, A0A8V1A821, A0A8V1A8H1, A0A8V1ABB1, A0A8V1ADG4, A0A8V1AFY1, ADSS1, ADSS2, AGAP1, AGAP3, ANXA6, ARFRP1, ARHGAP35, ARHGAP5, ARL10, ARL13A, ARL13B, ARL15,
ARL16, ARL3, ARL8A, ARL8B, ARL8BL, ARL9, ATL1, BMS1, CRYBG3, DAPK1, DIRAS1, DIRAS2, DNAJC27, DNM1, DNM1L, DNM3, EEF1A1, EEF1A2, EEF2, EEFSEC, EFL1, EFTUD2, EHD3, EHD4, EIF2B2,
EIF2S3, EIF5B, ERAL1, GCH1, GEM, GFM1, GFM2, GIMAP6, GIMAP7L5, GIMAP8, GIMD1, GN3L, GNA11, GNA12, GNA13, GNA14, GNAI2, GNAI3, GNAL, GNAO1, GNAQ, GNAS, GNAT1, GNAT2, GNAT3,
GNAZ, GNL2, GNL3, GSPT2, GTPBP1, GTPBP2, GTPBP3, GTPBP4, GTPBP6, GTPBP8, GUF1, GVINP1, HBS1L, HRAS, IFT27, INSR, KRAS, LOC107049991, LOC112529948, LOC120017337, LOC770492, LRRK1, LRRK2, MFHAS1, MFN1,
MFN2, MRAS, MTG1, MTIF2, MX1, NKIRAS1, NKIRAS2, NOA1, NRAS, OLA1, OPA1, PCK1, PCK2, RAB10L, RAB11B, RAB12, RAB15, RAB18, RAB19, RAB1B, RAB20, RAB21, RAB23, RAB25, RAB26,
RAB27A, RAB32, RAB38, RAB3A, RAB3B, RAB3C, RAB40B, RAB40C, RAB43, RAB4A, RAB5A, RAB5B, RAB5C, RAB6A, RAB7A, RAB7B, RAB7L1, RAB8B, RAB9A, RAB9B, RAC3, RALA, RALB, RAP1A, RAP1B,
RAP2A, RAP2B, RASD1, RASD2, RASL10A, RASL10B, RASL11A, RASL11AL, RASL11B, RASL12, RERGL, RHOB, RHOBTB2, RHOBTB3, RHOF, RHOG, RIT1, RIT2, RNGTT, RP2, RRAGA, RRAGC, RRAS, RSG1, SAR1A,
SAR1B, SEPTIN11, SEPTIN12, SEPTIN14, SEPTIN2, SEPTIN2L, SEPTIN3, SEPTIN4, SEPTIN5, SEPTIN6, SEPTIN7, SEPTIN8, SEPTIN9, SRL, SRP54, SRPRA, SRPRB, SUCLG2, THG1L, TUB5A, TUBB3, TUBG1

Genes annotated directly: enables, IEA; IBA (95):
A0A1L1RJP8, A0A8V0XVF0, A0A8V0ZT68, ARF1, ARF3, ARF4, ARF5, ARL11, ARL14, ARL2, ARL4A, ARL4C, ARL5A, ARL5B, ATL2, CDC42, DRG1, DRG2, EFCAB4B, GBP1, GBP4L, GTPBP10, LOC100857858, LOC100859737, LOC107056274,
LOC121106469, LOC121106623, LOC121106625, LOC121106626, LOC121106627, MTG2, P09203, P09206, P09642, P09643, P09644, P09645, P09652, RAB11A, RAB11AL, RAB14, RAB17, RAB18L, RAB22A, RAB24, RAB28, RAB2A, RAB30, RAB31, RAB33B,
RAB34, RAB35, RAB36, RAB37, RAB39A, RAB39B, RAB41, RAB42, RAB44, RABL2A, RABL6, RAC1, RAC2, RASEF, REM1, RHOA, RHOBTB1, RHOC, RHOD, RHOG2, RHOH, RHOJ, RHOQ, RHOT2, RHOU,
RHOV, RND2, RND3, RRAD, RRAGD, TRIM23, TUBA1A, TUBA3E, TUBA4AL, TUBA8A, TUBA8B, TUBAL3, TUBB, TUBB1, TUBB2A, TUBB2B, TUBB4B, TUBB6, TUBD1, TUBE1

Genes annotated directly: enables, IEA; ISS (9):
- RABL3 (RAB, member of RAS oncogene family like 3)
- RAN (RAN, member RAS oncogene family)
- RAB8A (RAB8A, member RAS oncogene family)
- TUFM (mitochondrial translation elongation factor Tu)
- RAB10 (RAB10, member RAS oncogene family)
- LSG1 (large 60S subunit nuclear export GTPase 1)
- TGM2 (transglutaminase 2)
- GNAI1 (G protein subunit alpha i1)
- ARL1 (ADP ribosylation factor like GTPase 1)

GO term: GTP binding
Binding to GTP, guanosine triphosphate.
Identifier: GO:0005525
Parent terms: is a guanyl ribonucleotide binding; is a purine ribonucleoside triphosphate binding; is a anion binding
